# calponin

Organism: Homo sapiens
Source: Harmonizome dataset GeneRIF Biological Term Annotations
Set type: biological term
Association: gene-biological term associations from literature-supported statements describing functions of genes
Measurement: association by literature curation

Genes (25):
ACTN3, CNN1, CNN3, COL1A1, EPB41, FAP, FLNA, FLNB, GJA1, GSN, IFT74, IFT81, IL6, ILK, INHA, IQGAP1, KRT8, PDPN, PIK3CD, PRKG1, SPTB, TGFB1, TP63, VAV1, VIM
